autoinflammation, panniculitis, and dermatosis syndrome, autosomal dominant
Homo sapiens, GenCC gene-disease validity submissions

Identifier: MONDO:0700338

Genes (1):
- OTULIN (OTU deubiquitinase with linear linkage specificity): strong (autosomal dominant, PanelApp Australia) PMID:27523608 PMID:27559085
